Organism: Mus musculus
Source: Gene Ontology annotations
Aspect: biological process
Evidence codes: IEA electronic annotation; IMP mutant phenotype; ISO sequence orthology; ISS sequence or structural similarity

Genes annotated directly (11):
- Alox8 (arachidonate 8-lipoxygenase): involved in, IEA; ISO
- Cdkn1a (cyclin dependent kinase inhibitor 1A): involved in, IEA
- Cdkn1b (cyclin dependent kinase inhibitor 1B): involved in, IEA
- Gpc3 (glypican 3): acts upstream of or within, IMP PMID:11846487; IMP (negatively regulates growth) PMID:15537637
- Hif1a (hypoxia inducible factor 1, alpha subunit): acts upstream of or within, IMP PMID:11691837
- Igfbp5: involved in, IMP PMID:15010534
- Ing4: involved in, IEA; ISO
- Ing5: involved in, IEA; ISO
- Mt1 (metallothionein 1): involved in, ISS
- Mt2 (metallothionein 2): involved in, ISS
- Ptk6 (PTK6 protein tyrosine kinase 6): involved in, IMP PMID:16782882

Further genes annotated to more specific terms (239):
Abhd17a Actr3 Acvr1b Acvrl1 Adam15 Adipor1 Adipor2 Adrb1 Adrb2 Adrb3 Agt Ahsg Akap1 Alms1 Ankrd26 Apc Arhgap4 Atg16l1 Atg7 Atxn2 Bbc3 Bbs2 Bcl11a Bcl2 Bcl6
Bdkrb1 Bmp10 Bmpr2 Brca1 Bst2 Caprin2 Cav3 Ccar2 Ccdc85b Ccn3 Ccr5 Cdh1 Cdhr2 Cdk5 Cdkl3 Cdkn2a Cdkn2aip Cdkn2c Cdkn2d Cfl1 Cga Cgref1 Cgrrf1 Cirbp Cit
Cited2 Crlf3 Cryab Ctdp1 Cth Cxadr Cyp27b1 D130043K22Rik D7Ertd443e Dab2 Dab2ip Dact3 Dcbld2 Dcstamp Dcun1d3 Ddx3x Dip2b Dnajb2 Dnajc2 Draxin Dspp Dusp10 Eaf2 Ei24 Eno1
Enpp1 Epha7 Fbp1 Fgf13 Fgfr3 Fhl1 Foxp1 Frzb Fstl4 Fxn G6pd2 G6pdx Gas1 Gdf15 Gdf2 Gdf9 Gja1 Gm27000 Gnas Gng4 Grem1 Gsk3a Gsk3b Hdac2 Hdac6
Hnf4a Hrg Hspa1a Hspa1b Hyal1 Hyal2 Ifrd1 Inhba Ip6k2 Jarid2 Kcnk2 Lats2 Lgmn Mag Map2 Mapk11 Mecp2 Men1 Minar1 Mir1a-1 Mir1a-2 Mndal Mstn Msx1 Mt3
Myl2 Myoz1 Naif1 Nf2 Nme6 Nog Nppa Nppb Nrp1 Ntn1 Osgin1 Ostn P3h1 Pak1 Phb1 Pi16 Plac8 Plxna3 Pml Ppara Ppard Pparg Ppp1r9b Ppt1 Prdm11
Prdm4 Psrc1 Ptch1 Pten Ptk2 Ptprj Ptprs Rack1 Rai1 Rb1 Rbbp7 Rbm10 Rbp4 Rerg Rgma Rgs2 Rgs4 Rnf6 Rrad Rtn4 Rtn4r Ryk Sav1 Sema3a Sema3f
Sema3g Sema4f Sema5a Sema6c Sema6d Serpine2 Sertad1 Sertad2 Sertad3 Sesn1 Sesn2 Sfrp1 Sfrp2 Sh3bp4 Slc6a4 Slit1 Slit2 Slit3 Smad3 Smad4 Smarca2 Smarca4 Socs2 Sox17 Spag9
Spart Sphk2 St7l Stc2 Stk11 Stk3 Stk4 Tbx5 Tcf7l2 Tchp Tgfb1 Tgfb2 Tgfbr2 Tll2 Tmem196 Tmprss4 Tnk1 Tnr Tomm70a Trim40 Trim46 Tro Trp53 Trp73 Tspyl2
Ulk1 Ulk2 Vgll4 Wnt3 Wnt3a Wnt5a Wt1 Wwc1 Wwc2 Ywhab Yy1 Zc3h12d Zfp418 Zmat3

GO term: negative regulation of growth
Any process that stops, prevents or reduces the rate or extent of growth, the increase in size or mass of all or part of an organism.
Identifier: GO:0045926
Synonyms: down regulation of growth; down-regulation of growth; downregulation of growth
Parent terms: is a regulation of growth; is a negative regulation of biological process
Regulates: negatively regulates growth
Child terms with annotated genes: negative regulation of cell growth (193); negative regulation of growth rate (1); negative regulation of developmental growth (120)
